Organism: Caenorhabditis elegans
Source: Alliance of Genome Resources curated wild-type expression

Genes expressed here (4):
- egl-18 (Putative transcription factor egl-18): (Nematoda Life Stage, in situ reporter) PMID:11532911
- elt-6 (Transcription factor elt-6): (Nematoda Life Stage, in situ reporter) PMID:11532911
- hlh-2 (Helix-loop-helix protein hlh-2): (Nematoda Life Stage, immunohistochemistry) PMID:9187144
- ten-1 (EGF-like domain-containing protein;Teneurin-1;Tox-GHH domain-containing protein): (Nematoda Life Stage, in situ reporter) PMID:15936327

Structure: ABprppap
embryonic cell
Identifier: WBbt:0006346
Parent terms: is a embryonic cell
